astrocyte-dopaminergic neuron signaling
Gallus gallus, Gene Ontology annotations

Cell-cell signaling that mediates the transfer of information from an astrocyte to a dopaminergic neuron.

Identifier: GO:0036520
Synonyms: astrocyte-dopaminergic neuron cell signaling
Parent terms: is a glial cell-neuron signaling
Aspect: biological process
Evidence codes: IEA electronic annotation

Genes annotated directly (2):
- CTNNB1 (catenin beta 1): involved in, IEA
- FZD1 (frizzled class receptor 1): involved in, IEA
